Organism: Homo sapiens
Source: miEAA, miRBase Seed family mature

microRNAs (1):
- hsa-miR-4746-5p

microRNA set: CGGUCCC
